Organism: Mus musculus
Source: MSigDB 2026.2.Mm, Mammalian Phenotype Ontology

Members (9):
Cav1, Cftr, Cxcr3, Dkc1, Egr1, Plat, Plau, Ptgs2, Upk1a

Gene list: MP_PULMONARY_INTERSTITIAL_FIBROSIS
formation of fibrous tissue within the interstices of the lung as a result of repair or a reactive process
Exact source: MP:0003426
